Organism: Homo sapiens
Source: miEAA, MNDR precursor

microRNAs (2):
hsa-mir-19a, hsa-mir-21

microRNA set: Cowden-like syndrome
